NFIL3 (nuclear factor, interleukin 3 regulated)
Homo sapiens, ChEA3 tissue library, circulatory

Content: genes co-expressed with the factor in samples of this tissue

Co-expressed genes (300):
PLIN2, PIK3AP1, NAMPT, FCF1P5, PDE4D, PDK1, ACSL1, ATP8B4, AOC3, SLC1A3, PTGER3, RP1-27C22.1, RHOU, PDE3B, TC2N, ELL2, TEC, VSTM4, RP11-747H7.1, ZBTB21, SLC16A10, GLUL, AOC4P, RETN, BCL6,
FOSL2, SLED1, KLHL15, RASL12, C9orf72, KLF9, C11orf96, LRRC25, PLIN4, RP11-813P10.1, C1QB, MRC1, LCP1, RP11-677N16.1, RP11-571F15.2, SLC16A7, RP11-712L6.8, RP11-549L6.2, SLC2A5, TIMP4, SLC36A4, CDO1, FGF10, LBP, TLR2,
RPS16P5, FAM13A, KRT222, ALDH1L1, VSIG4, ANGPTL3, PNRC1, DNAJC27, ABCD2, PLIN1, HILPDA, RBMS1, CYB5A, PIGA, NEXMIF, OFD1P4Y, ECHDC1, TIAM1, NEURL1B, VNN1, AC002366.3, KCNK3, GPD1, BRD7P4, ZBTB43,
GLULP5, LILRA1, TRARG1, DYNC2I1, RBMS1P1, SYK, HK2, COX6CP17, LONRF2, AGFG1, S100B, AP000769.1, LILRB5, NGLY1, C1QC, CCNL1, DGAT2, CD163, ITIH5, F13A1, RPS20P22, EDNRB, ADAMTS9, RBP4, DMXL2,
ADGRE1, ACACB, PCK1, OFD1P6Y, REV3L, SCML1, SGK2, RP11-393I2.2, RP11-632K20.7, CIDEC, MTARC1, RPS12P5, RP11-568G11.4, ADIPOQ, KDM7A, SIGLEC7, SFMBT2, LEP, APOL6, FHL5, HSPA7, LONRF1, CD86, SIK2, ENPEP,
PFKFB3, MS4A14, ABCC6, RNASE6, AC002400.1, CREG1, CCR1, TLR8, N4BP2L1, GPCPD1, BACH1, DOCK8-AS1, RP11-157K17.5, APBB1IP, ADGRL3, SLC2A3, RNF13, DRD5, KCNJ13, GLYAT, DTX1, KLB, TMEM132C, TSHZ2, MYO16,
GRK3, SLC19A3, CEBPD, CNTFR, ZMYM5, LVRN, AFF4, SPAG9, MTND2P15, CNBD1, TET2, RLF, CYP7B1, GATM, KCNE1, NPL, NLRC4, MARCO, SAA1, RP11-380G5.3, AC027612.3, BMAL1, CLK1, ATXN7, SPARCL1,
RP11-437B10.1, CEBPB, AREG, C7, AC091492.2, DCLK1, WAS, FMN1, LPL, PTPRT, C1orf162, TGFB3, GNA15, TBCAP2, AC092881.1, IFRD1, GAPDHP54, MARCHF1, CLEC7A, REL, NCF2, NTRK2, CD28, ACSS3, SOD2,
SAA2, CSF1R, TAF9B, CFD, CCDC91, RP11-484L7.2, PRRG4, NCKAP1L, SLA, RP11-708L7.9, IL1RAP, CYTIP, GLDN, ZNRF2, C6, RAB20, SEPTIN14P21, PTPN2, PLAAT5, ZNF800, RP5-1042K10.12, CA3, ASH1L, GPAM, CEP95,
DSC2, CKMT1B, MYO1F, WDFY2, IRAK3, MAF, TBC1D15, CFL1P1, RNF175, LILRA3, CD53, ZNF292, SELENOP, CTD-2010I16.1, LGI2, GCSAML, MAP3K2, TF, GYPA, ID4, HSPD1P11, NUP58, LILRB4, RBAK, LGALS12,
CSAD, FCGBP, RBM44, ADAP2, HIPK3, LPP, GPR34, DOCK11, HAVCR2, REDIC1, AMELX, NTRK3, BAGE2, UCP1, PHF10, IGF1, C5AR1, YES1P1, AKR1D1P1, BNIP3L, MALT1, OFD1P7Y, PCNX1, SAMD8, CELA3B,
EFCAB5, RP11-404G16.2, LILRB2, LPIN1, ADGRB3, PALM2AKAP2, IL6R, ADAM28, CHL1, CH507-42P11.8, TET1, GHR, THRSP, RP11-115A14.1, ALG9, MED28P6, ADGRE2, SNX20, ZNF442, ZNF654, BMS1P17, CBLB, STON1, PKHD1, AUH
